microRNA: hsa-miR-142-5p (part 2 of 2)
Species: Homo sapiens
Database: DIANA-TarBase v9

Targets supported by HITS-CLIP, PAR-CLIP, sRNA-Seq, continued:
BMI1, BNIP3, BPNT2, BPTF, BRIX1, BTAF1, BTBD1, BTBD3, BTG3, BZW1, C5orf24, CAB39, CALU, CAMSAP2, CANX, CAP1, CAPN7, CBX5, CBX6, CCAR1, CCDC47, CCNG1, CCT5, CCT8, CD164,
CDC50A, CELF1, CENPF, CEP55, CERS6, CFL2, CHD1, CKAP2, CLIC4, CLINT1, CLTC, CMTM6, CNOT1, CNOT6, COPB1, COPS2, CORO1C, CPSF6, CRKL, CSE1L, CSNK1A1, CSTF3, DAZAP2, DCPH1, DCTN4,
DDX21, DDX6, DEGS1, DHX15, DICER1, DNAJA2, DNMT1, DTL, DYNC1H1, DYNC1LI2, E2F3, ECHDC1, EEF1A1, EGR1, EID1, EIF2A, EIF2S1, EIF3L, EIF4A2, EIF4G3, ELAVL1, EML4, EPB41L2, EPRS1, ESD,
ETF1, EXOC8, EXOSC10, FAF2, FAM168B, FAM8A1, FANCL, FAR1, FBXO28, FDFT1, FIGNL1, FNBP4, FNDC3A, G3BP1, G3BP2, GARS1, GFM2, GGA2, GLO1, GMFB, GOPC, GPBP1, GPI, GRPEL2, GSPT1,
GTF3C4, HACD2, HDLBP, HES1, HEXB, HEXIM1, HMGN3, HMGXB4, HNRNPD, HNRNPF, HNRNPL, HNRNPR, HP1BP3, HSDL1, HSP90AA1, HSP90AB1, HSP90B1, HSPA4, HSPA8, HSPA9, HSPD1, HSPH1, IDI1, INSIG1, IPO5,
IPO7, IPO8, IPO9, IQGAP1, ISG20L2, IVNS1ABP, JPT2, KDM3B, KIF11, KIF14, KIF3B, KIF5B, KPNA1, KPNB1, LAMC1, LAMP2, LAPTM4A, LARP4, LMAN1, LMNB1, LRRC59, LTAP1, MAML1, MAP1LC3B, MAPK1,
MAPK1IP1L, MARCHF6, MAT2A, MCFD2, MCM4, MDN1, MEA1, METAP2, MIEF1, MIX23, MKRN1, MMGT1, MOB1A, MORF4L1, MORF4L2, MRPL10, MRPL57, MSH6, MSMO1, MT-CO3, MT-CYB, MTHFD1, MTPN, MZT1, NAA15,
NAA50, NBDY, NDFIP2, NFATC2IP, NIPSNAP3A, NOLC1, NPTN, NR1D2, NRBF2, NSD1, NSF, NUCKS1, NUFIP2, NUP107, NUP133, NUP153, NUP155, NUP160, NUP188, NUP50, OGA, OGT, OSBP, PABPC4, PAFAH1B1,
PAICS, PAK2, PANK3, PBRM1, PCBP1, PDCD4, PEBP1, PFKM, PGD, PHACTR4, PHIP, PITHD1, PJA2, PKN2, PLAGL2, PNN, POFUT1, PPA2, PPIG, PPP1CB, PPP1CC, PPP2R1A, PPP3CA, PPP4R2, PPP6C,
PPP6R3, PRNP, PRPF40A, PRRC2C, PSMB2, PSMB3, PSMD12, PSMD6, PSME3, PTBP3, PTGES3, PTPN13, PUM2, QSER1, RABEP1, RABGGTB, RAD21, RBBP6, RBBP7, RBM12, RBM26, RBM39, REEP5, RFC1, RFK,
RHEB, RHOA, RIOK3, RLIM, RMND5A, RNF11, RNF138, RNF2, RO60, ROBO1, ROCK1, RPAP3, RPL11, RPL19, RPRD1A, RPS6KB1, RRAGA, RRP15, SAR1A, SDE2, SEC31A, SEC61A1, SEC62, SELENOI, SEPTIN11,
SEPTIN2, SERP1, SF3B1, SH3GLB1, SIKE1, SLBP, SLC25A13, SLC25A17, SLC29A1, SLC30A9, SLC38A2, SLC7A1, SLF2, SLK, SMAP2, SMARCA5, SMARCAD1, SMC2, SMC3, SMIM13, SMU1, SNRPD3, SNX2, SNX6, SON,
SPAG9, SPART, SPCS3, SPG21, SPIN1, SRP9, SRSF1, SRSF6, SS18, STAU1, STRN4, SUZ12, SYNCRIP, SYNGR2, SYPL1, TARS1, TFDP1, TGOLN2, THOC2, TIMCC, TM9SF3, TMED5, TMED7, TMEM33, TMEM69,
TMPO, TNFRSF10B, TNKS2, TNPO1, TNPO3, TOMM20, TOP2A, TOPBP1, TRA2A, TRAM1, TRAPPC8, TRIM33, TRUB1, TSC22D3, TSNAX, TSR1, TTC19, TUBB, TXLNG, U2SURP, UBE2G1, UBE2K, UBE2N, UBE2R2, UBE4A,
UBQLN1, UBR5, USP11, USP22, USP9X, VAMP3, VHL, VMA21, VPS35, WAC, WDR45B, WRNIP1, XRCC5, XRCC6, XRN2, YARS1, YIPF5, YME1L1, YOD1, YTHDF3, YWHAB, YWHAG, YWHAH, YWHAZ, ZBTB18,
ZCCHC3, ZFAND3, ZFP36L2, ZFP91, ZKSCAN8, ZMPSTE24, ZMYM4, ZNF24, ZNF281, ZNF644, ZNF664, ZRANB2

Targets supported by HITS-CLIP, qCLASH (1):
- RGMB (repulsive guidance molecule BMP co-receptor b)

Targets supported by HITS-CLIP, qCLASH, sRNA-Seq (2):
PRDX3, GSR

Targets supported by HITS-CLIP, sRNA-Seq (400):
INTS13, DLD, AHCYL1, SMC4, VPS29, C5orf15, TIMM9, UQCRC1, TMED2, HSD17B11, MRPL44, POLR3A, SERINC1, ODC1, NRAS, EIF3I, ARPC4, PREPL, TOP2B, CDC27, PRKDC, MIS18A, SRSF4, DUT, BTBD6,
RANBP2, MOSPD1, AGTPBP1, DVL1, CDC7, SCAF8, UCHL5, SET, TCEA1, RTF1, TAX1BP1, CUL5, CCNI, RAD51AP1, PDS5A, RALA, DCP1A, SNX17, PTPN11, PSMD4, UBL5, SLU7, PAPSS1, CAD, LARS1,
ERI3, RBM22, TNPO2, GOLPH3, IARS2, MARCKS, APEX1, SND1, SPDL1, UBA3, SSR3, OSBPL11, EMD, IP6K2, POLR2B, CTDNEP1, GOLGA7, CSNK1E, SYAP1, DNAJC3, GNA13, TMED10, RACGAP1, PPP4C, MICU2,
GOLGA4, EIF2S3, DDX42, BSG, UBA2, ELP6, EIF5A, KIAA2013, PLRG1, CD46, WDR26, LAMP1, KHDC4, PRKCI, OBI1, RNF10, SCOC, KPNA3, GNB2, MAGT1, MYCBP2, USP14, RAP2A, NFRKB, NPEPPS,
SMIM26, CDK1, OAZ1, SLAIN1, ID4, NCOA5, SEC23A, SMARCA1, HK1, THRAP3, AURKB, TASOR, CNOT8, GDI1, WASF2, PRDX5, DIAPH1, CAPRIN1, CPNE3, CIAO1, GLYR1, AHSA1, WNK1, PGM1, U2AF2,
CLCN3, BLM, GNG12, MYL6, UBLCP1, PSMD3, VPS26A, SEC11A, HK2, RBFOX2, EFHD2, MAPRE1, FUBP1, ACTB, LRRC42, ACTR3, SRF, RPL13, RAD23A, SLC35B2, TYMS, CTH, DNTTIP2, PCNP, ARF4,
CDC34, EIF4G1, PSME4, PDZD8, PCMT1, ALAS1, STX16, GOLT1B, BLOC1S4, ZDHHC5, ECT2, PIGK, OXSR1, SETD1A, MTREX, SARS1, ZFR, ATG4C, HSD17B12, CNOT9, NEK4, TRA2B, NISCH, SCCPDH, RWDD1,
SDAD1, ADSS2, SCYL2, ATP6V1A, ATF1, CISD1, PRDX6, WASHC5, ESYT2, SEPTIN10, IFT57, TMEM259, MRM3, RHOB, H2AZ2, PPRC1, HNRNPUL1, GOLM1, TLE4, SQLE, SLC30A5, DUSP3, RPS3, ATP1A1, CMPK1,
ANXA5, HEATR1, TIPRL, UTP18, DSP, SMARCC1, SLC39A10, MRGBP, USP24, AFDN, NSUN2, UBXN4, HELLS, ZFAND5, PDCD6IP, HMGB3, AMFR, FMR1, PFN2, DENND6A, RBBP4, MTX2, MGAT4B, RTCA, FANCI,
RPE, RAB6A, CCNT1, LDB1, ARCN1, PAIP1, SRSF5, SLC20A1, MPC1, NELFCD, TMX1, NDRG3, NASP, LRATD2, FOXC1, FSTL1, USP7, GEMIN5, NIPSNAP2, GOLGB1, FBXW11, IP6K1, HNRNPA2B1, PSMD14, LDHA,
SRRT, DDX1, ZMAT2, CSDE1, PYGB, NVL, NRARP, XPO6, KIF20A, YBX1, TALDO1, CDK4, PSMA3, RAB2A, ABCD3, HMGN5, EID2, VKORC1L1, OSTF1, RPN2, ECD, PAFAH1B3, MFAP1, UBE2E1, CUL1,
KLHL9, KCTD5, MTOR, TRPC4AP, RPL14, SRSF3, MTA1, CDK2AP1, RNF185, SCML1, HMGB1, ACLY, XPNPEP1, MARCHF5, RBM14, PICALM, USP16, SURF4, CNN3, HS6ST2, APLP2, TUG1, ERGIC3, RB1CC1, IFT52,
KHSRP, HLA-E, FBL, EIF3J, DEDD, COX15, APP, CAND1, DNAJC2, HNRNPH3, ATP6V1G1, TBC1D4, NEDD8, FAM91A1, WDR46, GOLIM4, EIF1AX, ALCAM, RAB5A, MINDY3, CFAP36, DDX5, UAP1, SF3B4, POLE3,
DSTN, STK26, PSMA4, DHX30, PPAT, COPA, DZIP3, SPEN, TELO2, COX7C, FLNA, NUP205, TOR1AIP1, NET1, GRB2, TP53BP2, PTPRF, C6orf120, CCNB1, GID8, MRPL13, TRIP12, BZW2, CEP170, COPZ1,
RPA2, TXNRD1, RIOK1, BCOR, NEMP1, ZDHHC20, ORC3, POLR1E, EIF4G2, SDCBP, NCOA4, SERF2, AKAP12, ENOPH1, RBM6, DNM1L, UROD, TMEM109, STIP1, BMS1, NIF3L1, BAG4, OST4, UQCRB, DDRGK1,
FTSJ3, ELP2, CGGBP1, CHTOP, FHL1, BRI3BP, WASF1, KIF2C, GRSF1, RDX, XPO7, BFAR, ANP32B, CENPB, RECQL, AKAP1, UBA1, COX7B, SPRTN, CDK16, STX12, GCN1, HTATSF1, ENAH, ECPAS

Targets supported by PAR-CLIP (1289):
PARG ANKEF1 CD59 COMMD3 DCAF4L2 SAMD9 AAK1 MALT1 JRKL TMEM237 SGPL1 EPN1 FAM219B JADE3 SPPL2A POLR1B ZNF211 CDC42EP4 GDAP1 VCF1 ZNF138 NPNT ZNF317 TMEM9B MACIR
ORC4 HLA-DPA1 IKZF5 ZNF302 ZNF730 EARS2 KLHL8 FEZ1 SEL1L ASB3 CLDN12 ARHGDIB ZKSCAN2 WBP1L ZBTB7A C2CD2 CCNF ALG10B RESF1 RPS27L ZNF429 ANGEL2 CEP95 RELA ATG2B
ITGA4 ZNF611 BACH1 PWWP3A MAK16 N4BP2L2 MSR1 TMEM192 FAM177A1 ZNF124 NR4A3 PEX5L PLBD2 KLHL28 RBM23 PDP2 NIBAN3 ILDR1 NUDCD2 NMI GTF2A2 TRIM22 ANKRD9 GPAT4 GYG1
COA5 NXPE3 FECH CEP192 TBC1D22A TEF ZNF14 PDCD10 GHR KBTBD3 DOCK4 DTD1 LACTB2 NIPAL1 GIN1 TBC1D10C BBS10 PRR3 ASXL2 SPMIP1 TLR3 SPRING1 USP51 HCFC2 MAP2K4
NLRP2 EXOC1 PPARD CASD1 AREL1 PHAF1 SACS SMARCC2 ZNF320 TPM4 EXOC6 DNAJC21 CYTH2 ZNF304 ZXDC JARID2 TNRC6A LYRM1 DUSP22 KCMF1 TOP6BL ATP11A SLC25A43 PCDHGA4 CMIP
DNAJB9 STPG2 ZNF619 RALBP1 ZNF721 ZKSCAN3 DCLK2 IGSF11 WRN AQR LPP TBC1D5 ZNF641 PDXDC1 GPR174 NR4A2 ST7 FRG1 MOXD1 MBD5 GPATCH2 KMT2E KLF13 CLDND1 LONP2
CYTH1 PLEKHB2 GALNT3 AK3 RHOT1 RASEF ATG5 ZNF3 SLC67A2 WASHC4 TADA1 SPG11 C18orf54 GPC6 SLC12A9 RBM19 CDH2 CCDC32 IER5 RALGPS1 MXI1 SLC4A1AP FIGN CCNG2 PIERCE2
CD109 SETD7 ZNF708 RASSF3 ZNF93 CHURC1 ZFAND1 DHX32 ATG16L1 SIRPB1 ANXA2 PPM1B NF2 NKTR CROT GPR137B BIRC3 DCUN1D3 ZMYND11 COG5 CDKN2AIP NDUFS2 ANO6 CCDC90B TSPAN14
CASP8 ZNF791 COPS5 TAPBP TNIK LIG4 FICD GPATCH11 ZFTA UBXN7 FGFBP3 MTERF1 THEM6 ZBTB35 ATXN7L1 ZNF559 EDA2R DCAF4L1 TCF4 ZNF229 BRPF3 FAM241A CALCOCO1 GAREM1 SKP1
SAMD9L TM2D3 CD69 CRBN ZSCAN29 GRAMD1A TCF12 ZSCAN9 MTPAP ZNF462 IRF4 CAST SCP2 ZNF225 HERC3 MYO9A DNAJB1 WDR11 VPS37C SLC44A1 ZNF141 PPM1L DIMT1 HIST1H3B ATG14
GNPTAB RELL1 MRPS5 SEC22B PPP1R2 TRAK1 LMBRD1 AGGF1 GNAI2 UFL1 SNRK NAGK EZH1 FARP2 COX10 F13A1 FAM228B TMEM68 ARHGEF2 ACP3 ACSL1 RALGPS2 PPP3CC LRRC8D OSTM1
CUX1 NUBP1 SPATA13 ASTE1 FAM13C USP15 ZNF800 CARMIL1 NT5E ELMOD2 TTC28 JCAD ZNF430 PLEKHM3 GSKIP BCL2L13 CYB561D1 ANXA4 ANAPC10 ACVR2A DISP1 PRKRA FAM234B ZNF254 UBE2E2
GDF11 IFIH1 GFOD2 SEMA4D BIVM-ERCC5 EDARADD CREBL2 MEX3C PCDHGB6 CFAP97 ERCC4 VDR ZNF697 KICS2 SLCO5A1 TTPAL NOPCHAP1 DIPK2A MOSMO H4C3 PELO ZNF484 IL12A BKGD RSRC1
APOBEC3D CDCA2 VAMP7 CYP7B1 GOSR1 SMAD3 CEP112 BTBD7 TMEM25 TIGD6 NFATC3 CHST9 KLHL3 CLPX C7orf25 ZPR1 RAPGEF1 ITGA2 RNF38 DNAJC27 TIGD4 ITGAV ZXDB RGP1 ZNF717
PTPN12 WDR27 NFXL1 ADARB1 GNE SLC35F3 BICD2 LRRC37A ADCY7 PAK4 SCAPER FLCN SLC35E3 TIGAR LRCH1 CLCC1 RCHY1 ASPH TTC33 TXNDC15 ITM2A STIM2 PLAA POLR3G BCLAF3
CHM PALM2AKAP2 WDR37 KPNA4 SLC30A6 JADE2 IFI44L SPRED2 SIVA1 POU3F1 MPHOSPH9 APOBEC3A PBX3 ETFRF1 MEMO1 SHCBP1 COMMD8 RABIF CADM1 PHF6 SLC35E2A DUSP11 ZNF548 POM121C TNIP2
SLC16A6 MBP HSBP1 ELOVL7 MOB1B SETD5 ZFX PKIA ANXA1 SNAP23 SLC39A9 UMAD1 ZDHHC17 RNASEL KLHL2 TIMP2 FGL2 GULP1 ZSCAN12 TRIM58 ELK4 PATZ1 CYP4F3 ZNF99 AHNAK
DCTN6 RNF122 SLC38A9 INIP SBF2 CFHR3 MED15 KDM6B IL1A TMEM168 GCC1 DNAJC24 PARP8 CELSR3 ITGA8 ATXN3 MED17 FSBP PCDHGA1 MUC16 ATP1B1 PARP15 ITGA6 SNAP25 ZNF561
MRPL19 SIM2 NKIRAS1 FKTN ALG11 USP13 MTR ZNF677 ZNF501 GOLGA1 POPDC1 VPS26C PPARA KANTR RNMT TAGAP LRIF1 ZNF267 ZNF891 GFM1 BEND3 TMEM70 POLR1G MED31 SHLD3
TBR1 MYLIP TRMT13 IGF2 CYTIP GCLM CKAP2L HEATR6 TAOK2 COQ10B POP4 CEP57L1 FOXO1 ZNF337 BTN2A2 ZBED5 MTF1 POFUT4 CCZ1 ITPRIPL1 TMEM184C DRAM1 TNFSF13B POLI BBS4
TRIB1 METTL21A NAV2 TMEM170B TMEM18 CCNH HIF1AN PIGN NEK3 MRPL22 FHIP1A TACC1 ZNF518B GXYLT1 GABRG3 CLP1 SMYD5 LPCAT3 FBXW2 AKAP5 DLG3 SMARCA2 MED12L ANKS1A MPP1
STK11 POU2AF1 MAML2 AFG2A ABL1 ZNF26 PEX2 ZNF585B ASCC1 ZNF432 SIK2 TRAPPC10 SFXN2 RILPL2 ZNF776 CBX7 CLIC5 FHIP2A DENND5B APOBEC3B TMEM154 MALSU1 AKTIP HDAC9 IL21R
ANKRA2 PAPOLG MGARP RAB5B MTBP DIAPH2 WDR36 ZNF460 TUBGCP3 IFT38 CDR2 KL PRDM10 IGSF3 ZNFX1 COMMD10 RAB21 BTLA SMURF1 AGO3 C2orf69 ZNF678 CHAC1 EDRF1 DTD2
HELB CARNMT1 CCDC174 BMAL2 TIGD7 ZBTB26 ZDHHC3 BLCAP MATCAP2 ZEB1 ZNF268 SLC24A3 E2F5 TM7SF2 PIK3CD ZNF506 MYEF2 ZNF699 SART3 RXFP1 DNAJC25-GNG10 FBXO33 UBXN2A ASZ1 CCDC138
SHPK RIC1 SLC17A7 UBQLN2 BCL2L11 TTC5 ABCA6 PANK1 ZNF684 AMER1 WBP4 RIC3 PDE4B CYB5A FBXO11 RAP2B RAVER1 BET1 PPP2R1B FEZ2 PABPC1L CD80 NMNAT3 S1PR1 HS3ST3B1
NAP1L2 MAP4K2 ZNF639 KRABD2 DNAJB4 ZNF318 C1GALT1 PXK RPL17-C18orf32 GALNT13 SH3BP2 SOS1 PARP14 NANOS1 STK35 KLHL13 CSRNP2 JMJD1C CD38 CDS1 IRAK1BP1 NBAS TOLLIP ZNF518A KHDRBS3
RBL1 SNAP47 RAB18 ZNF529 UBN2 TRIM56 BRD4 TOR1AIP2 TIFA ST8SIA4 SEMA3A GPR15 SATB1 KMT5B SIK1 ACADM TSEN15 ZNF507 ARB2A TCF20 SEMA3C RASD1 SMUG1 RAB23 ZBTB8A
MSL1 ZNF292 CPT2 ZNF714 LMTK2 ST6GALNAC5 DUSP5 ERI2 SPTLC2 AICDA ATP9A N4BP1 MBD4 MYO1D ZNF107 MYO1E OAS2 FIP1L1 CNR2 AIFM2 C2CD3 VCPKMT CBL ERI1 SHC1
TMEM35B LSM8 NANP EIF1AD TXNDC12 CCSAP IKZF4 SLFN5 RAB39A ATXN7L2 PHF14 BCL2 RAB36 ZNF217 CEPT1 MIEN1 ZBTB22 PDK1 SOX7 APOOL BRD10 SEC24B DNAAF5 POLQ ANKRD50
ZNF333 PPP1R37 ANKRD28 MTAP ZNF221 EXTL2 CHD2 INAFM2 INTS8 DOCK8 PIP4P2 FZD7 AHCYL2 LRCH3 GTPBP2 MAP7D2 FOXK2 TET3 SETD6 PKD2 AGFG2 POLR2M ARL6IP6 CHAMP1 EXOSC1
RHBDF2 UNC13C ATP13A3 NR5A1 RRM2B PCDHA9 ZNF627 NUP37 SOS2 ZNF230 HAUS8 KAT2B RTL10 EOGT PXT1 LIPT1 RNF149 NCOA3 ANKHD1-EIF4EBP3 SCO1 P2RY10 TES HOOK3 PTPRK FUT8
SLFN11 IL6R MAPK7 NBEAL2 CSTF2T ANO5 CDPF1 RALYL NUP58 DDX47 UBE2B ZNF117 CDIN1 CRY2 ZFYVE26 MME RASSF2 ZNF562 TRIM14 UBE2Z ZNF397 RNF166 UBE2W PITX2 USP46
ZFP3 PLPP6 PLAGL1 HAUS5 RAP1A ZGRF1 MSI2 MAGEC1 STARD9 ARHGAP19 DIP2C GRK3 P2RY8 GCH1 SOCS2 DNAJC17 ZKSCAN4 IFNK ST6GALNAC6 GOSR2 SOD2 KIAA0513 VASH2 KTI12 CCNE1
LLPH SENP6 NEIL3 HLA-DRA NAA11 ZNF805 SLC19A2 MOSPD2 IL2RB PARD6G SLC2A3 TPCN2 ENTPD7 CNOT7 G2E3 PLCL2 ARL5A PTPN2 ITPR2 RAB3IP ISCA2 IKZF2 TTLL4 FLT1 RSU1
FAM111A MACC1 ZNF624 SPAG1 TBCC ALKBH4 LINC02693 HDIP1 KDM5A NSG1 TNFAIP1 MTMR12 NUDT19 ZNF626 F11R CCNY BARD1 TULP4 WDFY4 TEX10 CFLAR MAP2K7 MTFR2 TLR10 KDM7A
GNL1 BCL11A MAPDA RPTOR PKD1 PER2 LUC7L2 DLG5 TMTC1 PIWIL1 XPNPEP3 FILIP1L FIZ1 RNH1 SYNRG GPR63 ZNF280B SAMTOR FBXL5 RTL6 CRYM KMO PGPEP1 CLNK MSL3
STK17B CAPN15 CD86 KIF18B NOL12 ZNF451 PTCH1 PDE4D KCNH5 RTP4 CENPN FNIP2 CTNNBL1 GUF1 SYNM TM2D2 DIPK1A FYRD1 RPP40 PIGB SLC16A9 TAF3 ADRB1 CD84 NUP35
EYA4 ZNF587B WWTR1 DCAF8L2 ZNF195 SP2 ZNF274 GPR183 GNG7 CMTR2 TBL1X GNPDA2 C2CD5 MAP3K4 BAG3 RNF4 TENT5A NFATC2 MBIP UTP23 SLC2A14 ERN1 HIPK2 UST SAR1B
TRIM59 SKAP2 ARK2N MLLT6 JAK1 GBP4 MKNK2 USP28 ANKRD29 ZBTB3 RRAGD DUSP10 IBA57 DENND1A TRIM71 XRN1 IL1R1 TSLIG3A KDM4B FAM133A HTR2C ZNF570 MPV17 PABPC4L GCNT2
ZNF345 PTK2B RAB27A ELP4 MED30 FZD5 IRF1 TLNRD1 MYSM1 ZNF81 ZBTB6 TMEM41B AGBL3 STAU2 ARL14EP POP1 EDEM3 STX6 BMP8B SIN3A DLX1 LAMP3 DCAF5 DUSP2 CCNE2
ZNF587 CBFA2T2 TTLL11 SCFD1 CCNL1 PPFIBP1 BTRC ZNF736 PLOD2 CAMSAP1 ARFGAP2 TPBG MLLT3 ATXN7L3 FAM114A1 FDX1 UTP15 RHOH ZFP92 HEATR4 ZNF12 SLC12A6 PRKAG1 ZNF550 USPL1
ACTR6 ADAT2 RNF214 MAP2K6 CENPL AP1AR LDLRAP1 ACKR3 MDFIC IRF2 INHBA AL590132.1 LMBR1L PPARGC1A ZNF706 KATNAL1 DENND4B WDCP RNF34 OTUD3 SACK1G TLR6 AP1S3 OTULINL ARID1A
BNC2 ESR1 FYN SCYL3 EGR3 RGS17 DDHD2 MADD TNFAIP2 ARHGAP17 ITPRID2 KYNU NTAQ1 PEX13 AP2A2 KBTBD8 PIM2 PRLR GABPB1 VEZT PARD6B SLC22A5 LIN52 ZNF512 CNTNAP1
C1RL APOBEC3F STAT6 TGFBR2 ZNF571 CXorf38 CARD8 USP12 POLR2F PSMG2 PFKFB3 IGF2R HGF RBMXL1 WDR33 ENSG00000258311 RRAGC UBE2J2 NTRK2 EMC10 LARP7 CCR6 BNIP3L RIT1 BCL10
ARFGAP3 BRAP TANGO6 PRRG4 ZNF687 ZCCHC4 EPHA5 FOXJ2 HECTD2 ENTPD1 SLC44A2 ZER1 RUNDC1 SEMA7A GLG1 SFXN5 ZBTB21 ANKRD52 C19orf12 F2R TSLIG2 RAB11FIP2 ING2 ASB6 MSH2
E2F2 ACOT9 AHR FXR1 PPP4R3B ACSL4 NUSAP1 ALG5 CFTR LHFPL6 STK38 MAP4K3 ARID3A HVCN1 SOCS6 HPS3 SOX5 SLC25A40 ZMAT3 ARPC5L PPM1A CEP97 MCC TBPL1 SMAD4
SKP2 ZNF248 RDH10 DPP9 CD226 ZNF449 RANBP6 GPR65 PIGW PALS2 RIMBP2 MTMR9 POPDC3 SAMSN1 ZNF92 ZBTB20 MTG2 AQP11 SPATA7 SPOP PLCXD1 RCOR3 SLC30A7 ZNF28 TUBGCP2
MXD1 SIAH2 ADAMTS20 DNAJB6 PGGT1B VASP CNOT4 TMEM54 AEBP2 BABAM2 MED6 MKLN1 KNL1 GATAD2B TTC9 SLC7A11 DEPDC7 BLOC1S6 TRIP11 DTNB CCDC126 C18orf32 KLHL36 LHFPL2 LIMK1
TMOD3 PLS1 RUNX1T1 SYNE3 KLF12 IFIT1 DVL3 ATXN1L VIPAS39 ZFHX2 MR1 GJA3 ZNF621 ZMYND8 UCP3 TAP2 REST OTUD4 SLAIN2 PLEK SERTAD2 SEC22C TENT2 LPIN1 CCDC134
ESRRA AMMECR1 GPRIN3 LRRC57 GNPTG IFT88 PCDH18 MFSD8 ZNF43 VIRMA PLEKHA3 CDCA3 LDAH FAS ETV6 ADCY3 SLC2A13 RAB11FIP5 DEF8 RSRP1 ZNF91 GOLGA8B SIK3 CORO1A BLTP3A
IGFLR1 MYB PLGRKT ANKMY1 NPAT ZNF772 TMEM268 PDE4A ARL10 BEND4 VNN2 C4orf46 HMCN1 AP4S1 KANSL1L ZNF789 DCAF7 CSF2RB URGCP GPALPP1 RYK THEMIS2 STAMBP MPLKIP KIAA1586
PTPN9 TRIB3 NQO1 GATM APOBEC3G NCAPD3 TECPR1 CYB561 PACRGL ZBTB25 LZIC ZBTB37 VANGL1 RIOX1

Targets supported by PAR-CLIP, qCLASH (3):
AVL9, LRBA, MED28

Targets supported by PAR-CLIP, qCLASH, sRNA-Seq (2):
- SLC25A38 (solute carrier family 25 member 38)
- TM9SF2 (transmembrane 9 superfamily member 2)

Targets supported by PAR-CLIP, sRNA-Seq (470):
GNS, RIF1, ATXN7L3B, PFAS, GMPS, YWHAE, TSPAN3, ZNF146, NRDC, HNRNPH2, SNRPG, MIS12, NAP1L4, POLR2K, PTP4A2, CDCA4, LBR, ATP6V1C1, MSN, POLR3K, ZZZ3, SMAD5, NAP1L1, PPP1R15B, COA7,
TCERG1, MMS19, INTS14, SLC35A4, ORMDL1, YTHDF1, XRCC2, DDB1, SFPQ, HSDL2, CEP57, CCT6A, THOC7, PPP3R1, DDX3X, MCM2, CDC23, FAM120A, LIPA, NUB1, IK, PNMA1, SELENOT, MTA2, COASY,
NUP43, PGRMC1, EIF3M, SNX5, UBL7, RPL15, ZHX1, SRSF11, FAM50A, TXLNA, PDIA3, COIL, POLRMT, CLSPN, HNRNPDL, PIP5K1A, FRAT2, GHITM, TSN, MARCHF7, SRP14, RPS27A, NDUFAF3, MYC, PPP2CA,
IWS1, DHX33, ARF3, MARS1, COX8A, MAP3K7, POM121, SOD1, DNAJA3, ICMT, RAP2C, GRPEL1, CNIH4, EWSR1, QNG1, PAPOLA, PPIA, IQCB1, CLPTM1L, TOMM70, SNU13, TAF13, CCT2, HNRNPA3, RB1,
LMNB2, NUF2, NCAPH, PSMD10, PRPF4, EIF5, OGFOD1, SESN2, CENPQ, BUB1, LSM14A, SLC35B4, ORC2, SASS6, MRFAP1, NOL10, PUM1, AARS1, ARL5B, WDHD1, CNBP, TUSC2, EZR, TM7SF3, PTBP1,
MRPS16, CCDC59, PSPH, MPHOSPH10, CSNK1D, SEC24C, CNIH1, SP1, RINT1, UNG, GNB1, SLC71A2, UBE3C, DNA2, CNOT10, TPM3, CHEK1, CPSF3, ERH, SRP72, HNRNPK, RAD23B, LENG8, MRPL35, IMMT,
PSMD1, CALM1, GOLGA5, CREBZF, TPR, TFAM, RBM15B, TGS1, RAB1A, HDAC3, POMP, HNRNPAB, C9orf40, RIDA, RRM2, PHF10, ARAF, MRPL30, SDHB, COMMD2, DYNLT1, PPIF, CASP2, ISOC1, HDAC2,
PNISR, ACIN1, IGBP1, RFWD3, AP3D1, GATAD2A, KIF20B, ICE1, UBE2C, AMD1, BAZ1B, SC5D, GLT8D1, ELK1, CDC25A, PUF60, CTR9, XPO1, UBE2Q1, VCL, BCLAF1, YRDC, TCP1, GADD45GIP1, DDX27,
WDR82, C11orf58, PABPC1, SKA2, HNRNPC, RACK1, SUB1, NOL11, IFRD2, DENND11, MSANTD7, SF3A2, ZNF638, NPLOC4, INTS7, LIN9, IGF2BP1, NUP210, EIF4A3, FTSJ1, ATAD1, TFRC, ATF3, PSMB4, KIAA1191,
KARS1, ZNF770, ADAR, CAAP1, SELENOK, ABT1, BRD2, TIA1, UCK2, API5, SOCS4, EIF3F, HNRNPA1, RTN4, ARPC2, ABCE1, RBMX, STMP1, PTPRA, ACBD3, MRPS35, DAG1, HMMR, UQCRH, HACD3,
ADD3, ETFA, PFDN2, GTPBP4, SQSTM1, ESYT1, MT-ND4, PSMB6, ATPAF1, SSBP1, ELOA, MYL12A, FUS, AP2M1, SDF4, MASTL, SAAL1, ASF1A, PGRMC2, PRPF19, MTHFD1L, BRCA1, NUP98, MPHOSPH8, CBFB,
CLPTM1, NUP54, MT-ND5, GDI2, SNX12, YWHAQ, M6PR, DONSON, CDV3, FASTK, SCD, HINT3, RAB11A, CBX1, MTMR1, SLC38A1, RRP9, NARS1, CARM1, GTF2H3, ARF6, COPG2, CAPN2, MAP7D1, CFDP1,
SMC1A, USP33, KCTD20, PPIL4, PCBP2, POLR1F, DDOST, LRR1, TSPYL1, DCAF12, DDX46, HMG20A, ANKRD40, EIF3E, CRK, ARMC6, TMED4, PIK3C2A, HMGCS1, RPL35A, CS, ATP5F1B, SPC24, MT-ND6, NUDT15,
RSL24D1, SOX4, SRSF9, C6orf62, TAF7, ATAD2, SFXN1, TIPIN, LRRC40, PMAIP1, DDX54, SH3PXD2A, CBX3, OAT, UBE2J1, SNRPA, SNRNP200, MIB1, MRPS7, HAT1, MRPL51, PSAT1, HLA-A, TMX2, CCDC117,
PERP, NDFIP1, PATL1, PLK1, LYPLA1, ARL6IP5, KPNA6, PPIB, RBBP8, WAPL, DARS1, KMT5A, MRPL3, RAN, LANCL1, TYW3, CCNA2, SEC23B, RFC3, POGLUT3, DEPDC1, ATXN10, PRKAR2A, TASOR2, PAFAH1B2,
STMN1, SF3A3, CDC5L, RRP1B, SNRNP48, PABIR2, NOL7, IREB2, SMIM15, AKR7A2, AK4, TRIM37, SPCS1, GLRX5, JPT1, TTK, TMEM167A, CHUK, PYGO2, ANP32A, PSMC2, NCAPD2, HLA-B, EIF3A, AEN,
FARSB, ATP5MC3, NOAZFP, USP1, MRPS10, UBAP2L, SZRD1, CTNNB1, IST1, MELK, RAB14, AZIN1, RRN3, DDX39B, PRPF8, GINM1, BLMH, WDR75, GRWD1, OXA1L, HNRNPU, DHX29, RPL10, ARV1, ZDHHC7,
PDHB, UBE2D3, PTDSS1, TUBA1C, SNRPB2, SSU72, HBS1L, SLTM, MIER1, IRF2BP2, UBAP1, FBXL3, TARDBP, GINS4, AKIRIN1, VCP, SMDT1, XPOT, DNAJC9, DFFA, RAMAC, MINPP1, BUB3, BIRC5, PRPF3,
LRRC58, MTF2, NUDT5, YY1, DESI1, NCAPG, LTV1, TDG, VPS25, SLC7A5, NIP7, TMEM250, HSPA13, RPL7, SLC16A1, GOT2, RPS20, SMG7, TAB2, SRSF2

Targets supported by qCLASH (14):
- ARPC5 (actin related protein 2/3 complex subunit 5)
- C2orf68 (chromosome 2 open reading frame 68)
- CMAS (cytidine monophosphate N-acetylneuraminic acid synthetase)
- CXCL5 (C-X-C motif chemokine ligand 5)
- DSCC1 (DNA replication and sister chromatid cohesion 1)
- FGF20 (fibroblast growth factor 20)
- LRIG3 (leucine rich repeats and immunoglobulin like domains 3)
- MAZ (MYC associated zinc finger protein)
- MTRR (5-methyltetrahydrofolate-homocysteine methyltransferase reductase)
- RAD50 (RAD50 double strand break repair protein)
- RALGAPA2 (Ral GTPase activating protein catalytic subunit alpha 2)
- RPS17 (ribosomal protein S17)
- SUMF2 (sulfatase modifying factor 2)
- TVP23B (trans-golgi network vesicle protein 23 homolog B)
